Neuron Inferior Colliculus Mouse
Mus musculus, Enrichr library CellMarker 2024

Set type: marker genes of a cell type
Resource: http://bio-bigdata.hrbmu.edu.cn/CellMarker/

Genes (16):
Foxb1, Lhx1, Otp, Cartpt, Pou2f2, Rbfox3, Trh, Pdyn, Mc4r, Cck, Nts, Crh, Onecut2, Pou3f2, Oxt, Nr2f2
